Organism: Mus musculus
Source: Gene Ontology annotations
Aspect: molecular function
Evidence codes: IBA biological aspect of ancestor; IDA direct assay; IEA electronic annotation; IPI physical interaction; ISO sequence orthology

Genes annotated directly (2):
- Crhbp: enables, IPI with UniProtKB:P01142 PMID:12895416; IDA PMID:7556876; IEA; IBA; 1 more
- Crhr1: enables, IBA; ISO

GO term: corticotropin-releasing hormone binding
Binding to corticotropin-releasing hormone, a polypeptide hormone involved in the stress response. It is released by the hypothalamus and stimulates the release of corticotropin by the anterior pituitary gland.
Identifier: GO:0051424
Synonyms: corticoliberin binding; corticotropin-releasing factor binding; CRF binding; CRH binding
Parent terms: is a peptide hormone binding
